Disease: autosomal dominant distal hereditary motor neuronopathy 13
Species: Caenorhabditis elegans
Database: Alliance of Genome Resources disease annotations
Description: An autosomal dominant distal hereditary motor neuronopathy that is characterized by distal muscle weakness and atrophy affecting both the upper and lower limbs, resulting in difficulty walking and poor fine hand motor skills and that has material basis in heterozygous mutation in the BSCL2 gene on chromosome 11q12.
Identifier: DOID:0081401
Synonyms: DHMN5C; DHMN VC; distal hereditary motor neuronopathy, Harding type VC; Distal Hereditary Motor Neuronopathy Type 5C; distal hereditary motor neuronopathy type VC; distal hereditary motor neuropathy, Harding type VC
Parent terms: is a autosomal dominant distal hereditary motor neuronopathy
Evidence codes: IEA electronic annotation

Associated genes (1):
- seip-1 (Seipin): implicated via orthology, IEA based on BSCL2 (Hsa)
